Factor: CEBPB (CCAAT enhancer binding protein beta) (part 3 of 13)
Species: Homo sapiens
Database: GTRD 20.06
Method: at least one ChIP-seq meta-cluster of the factor in the promoter, -1000 to +100 bp from the transcription start site

Bound genes, continued:
C1orf162, C1orf167, C1orf174, C1orf185, C1orf198, C1orf21, C1orf21-DT, C1orf216, C1orf220, C1orf226, C1orf35, C1orf50, C1orf50-AS1, C1orf52, C1orf53, C1orf54, C1orf56, C1orf74, C1orf87, C1QA, C1QBP, C1QC, C1QL2, C1QL4, C1QTNF1,
C1QTNF1-AS1, C1QTNF3, C1QTNF3-AMACR, C1QTNF4, C1QTNF6, C1QTNF7, C1QTNF7-AS1, C1QTNF9, C1QTNF9B, C1R, C1RL, C1RL-AS1, C1S, C2, C2-AS1, C20orf144, C20orf203, C20orf204, C20orf96, C21orf58, C21orf91, C22orf23, C22orf31, C22orf39, C22orf42,
C22orf46P, C2CD2, C2CD2L, C2CD3, C2CD4A, C2CD4D, C2CD5, C2orf15, C2orf42, C2orf68, C2orf69, C2orf72, C2orf76, C2orf78, C2orf80, C2orf92, C3, C3AR1, C3orf22, C3orf36, C3orf38, C3orf49, C3orf62, C3orf70, C3orf80,
C3orf85, C3orf86P, C3P1, C4BPA, C4BPB, C4orf17, C4orf33, C4orf36, C4orf46, C4orf50, C4orf51, C4orf54, C5, C5AR1, C5AR2, C5orf15, C5orf22, C5orf24, C5orf34, C5orf46, C5orf47, C5orf52, C5orf58, C5orf63, C6,
C6orf118, C6orf120, C6orf132, C6orf136, C6orf163, C6orf47, C6orf52, C6orf58, C6orf62, C6orf89, C7, C7orf25, C7orf57, C7orf78, C8A, C8B, C8G, C8orf33, C8orf34, C8orf44, C8orf49, C8orf58, C8orf76, C8orf82, C8orf89,
C9, C9orf152, C9orf163, C9orf40, C9orf43, C9orf57, C9orf72, C9orf78, C9orf78P2, C9orf85, CA1, CA10, CA11, CA12, CA13, CA14, CA2, CA3, CA5A, CA5B, CA5BP1, CA8, CA9, CAAP1, CAB39,
CAB39L, CAB39P1, CABCOCO1, CABIN1, CABLES1, CABLES2, CABP1, CABP1-DT, CABS1, CABYR, CABYRP1, CACHD1, CACNA1A, CACNA1B-AS2, CACNA1C-AS4, CACNA1D, CACNA1E, CACNA1G, CACNA1I, CACNA2D1, CACNA2D3, CACNA2D3-AS1, CACNA2D4, CACNB1, CACNB2,
CACNB3, CACNB4, CACNG2, CACNG7, CACTIN, CACTIN-AS1, CACUL1, CACYBP, CADM1, CADM1-AS1, CADM2, CADM3, CADM4, CADPS, CADPS2, CAGE1, CALB1, CALCA, CALCB, CALCOCO1, CALCOCO2, CALCR, CALCRL, CALD1, CALHM1,
CALHM2, CALHM3, CALHM4, CALHM5, CALHM6, CALM1, CALM2, CALM3, CALN1, CALR, CALR3, CALU, CAMK1, CAMK1D, CAMK1G, CAMK2A, CAMK2B, CAMK2D, CAMK2G, CAMK2N1, CAMK2N2, CAMK4, CAMKK1, CAMKK2, CAMKMT,
CAMLG, CAMP, CAMSAP2, CAMSAP3, CAMTA1, CAMTA2, CAND1, CAND2, CANT1, CANX, CAP1, CAP2, CAP2P1, CAPG, CAPN1, CAPN1-AS1, CAPN10, CAPN10-DT, CAPN11, CAPN12, CAPN13, CAPN14, CAPN15, CAPN2, CAPN5,
CAPN7, CAPN8, CAPN9, CAPNS1, CAPRIN1, CAPRIN2, CAPS, CAPS2, CAPZA1, CAPZA2, CAPZB, CARD10, CARD11, CARD14, CARD16, CARD18, CARD19, CARD6, CARD8, CARD9, CARF, CARHSP1, CARHSP1-DT, CARM1, CARMIL1,
CARMIL2, CARMIL3, CARNMT1, CARS1, CARS1-AS1, CARS2, CASC11, CASC16, CASC17, CASC18, CASC2, CASC23, CASC3, CASC9, CASD1, CASK, CASKIN2, CASKP1, CASP1, CASP10, CASP2, CASP3, CASP3P1, CASP4, CASP4LP,
CASP5, CASP6, CASP7, CASP8, CASP8AP2, CASP9, CASQ1, CASR, CASS4, CAST, CASTOR1, CASTOR3P, CASZ1, CAT, CATIP, CATIP-AS1, CATIP-AS2, CATSPER1, CATSPER2P1, CATSPERB, CATSPERD, CATSPERE, CATSPERG, CATSPERQ, CATSPERT,
CATSPERZ, CAV1, CAV2, CAV2-DT, CAVIN2, CAVIN3, CAVIN4, CBFA2T2, CBFA2T3, CBFB, CBL, CBLB, CBLC, CBLIF, CBLL1, CBLN2, CBLN3, CBR1, CBR3, CBR3-AS1, CBR4, CBX1, CBX2, CBX3, CBX3P2,
CBX4, CBX5, CBX6, CBX7, CBX8, CBY1, CBY2, CC2D1A, CC2D1B, CC2D2A, CC2D2B, CCAR1, CCAR2, CCAT2, CCBE1, CCDC102A, CCDC102B, CCDC106, CCDC107, CCDC110, CCDC112, CCDC116, CCDC117, CCDC12, CCDC121,
CCDC122, CCDC124, CCDC125, CCDC126, CCDC127, CCDC13, CCDC13-AS1, CCDC134, CCDC136, CCDC137, CCDC137P1, CCDC137P2, CCDC138, CCDC14, CCDC140, CCDC141, CCDC142, CCDC144A, CCDC144CP, CCDC146, CCDC146-AS1, CCDC148, CCDC149, CCDC15, CCDC150,
CCDC152, CCDC154, CCDC157, CCDC158, CCDC159, CCDC162P, CCDC163, CCDC169, CCDC169-SOHLH2, CCDC170, CCDC171, CCDC172, CCDC174, CCDC175, CCDC178, CCDC179, CCDC18, CCDC180, CCDC181, CCDC183, CCDC183-AS1, CCDC185, CCDC186, CCDC187, CCDC188,
CCDC190, CCDC191, CCDC192, CCDC194, CCDC195, CCDC196, CCDC198, CCDC200, CCDC22, CCDC24, CCDC25, CCDC27, CCDC28A, CCDC28A-AS1, CCDC28B, CCDC3, CCDC30, CCDC32, CCDC33, CCDC34, CCDC38, CCDC39-AS1, CCDC40, CCDC42, CCDC43,
CCDC47, CCDC50, CCDC51, CCDC54, CCDC57, CCDC59, CCDC6, CCDC61, CCDC62, CCDC66, CCDC68, CCDC69, CCDC7, CCDC70, CCDC71, CCDC71L, CCDC73, CCDC74A, CCDC74B, CCDC74BP1, CCDC77, CCDC78, CCDC8, CCDC80, CCDC81,
CCDC82, CCDC83, CCDC85A, CCDC85B, CCDC85C, CCDC86, CCDC87, CCDC88A, CCDC88B, CCDC88C, CCDC89, CCDC9, CCDC90B, CCDC91, CCDC92B, CCDC97, CCDC9B, CCER2, CCHCR1, CCK, CCKAR, CCL13, CCL15, CCL16, CCL17,
CCL18, CCL19, CCL2, CCL20, CCL22, CCL23, CCL24, CCL25, CCL26, CCL28, CCL3, CCL3L3, CCL4, CCL4L2, CCL5, CCL7, CCL8, CCM2, CCN1, CCN2, CCN3, CCN4, CCN5, CCNA1, CCNA2,
CCNB1, CCNB1IP1, CCNB2, CCNB3, CCNC, CCND1, CCND2, CCND2-AS1, CCND3, CCND3P2, CCNDBP1, CCNE1, CCNE2, CCNF, CCNG1, CCNG1P1, CCNG2, CCNH, CCNI, CCNI2, CCNJ, CCNJL, CCNK, CCNL1, CCNL2,
CCNP, CCNQ, CCNT1, CCNT2, CCNY, CCNYL1, CCNYL2, CCP110, CCPG1, CCR1, CCR10, CCR2, CCR3, CCR4, CCR5, CCR5AS, CCR6, CCR7, CCRL2, CCS, CCSAP, CCSER1, CCSER2, CCT2, CCT3,
CCT3P1, CCT4, CCT4P2, CCT5, CCT6A, CCT6B, CCT6P1, CCT6P2, CCT6P3, CCT7, CCT8, CCZ1, CCZ1B, CCZ1P1, CD101, CD101-AS1, CD109, CD14, CD151, CD160, CD163, CD163L1, CD164, CD180, CD19,
CD1C, CD1D, CD1E, CD200R1L, CD209, CD22, CD226, CD24, CD244, CD248, CD27-AS1, CD274, CD276, CD28, CD2AP, CD2BP2, CD300A, CD300C, CD300E, CD300LD, CD300LD-AS1, CD300LF, CD300LG, CD302, CD320,
CD34, CD36, CD37, CD38, CD4, CD40, CD44, CD44-DT, CD46, CD46P1, CD47, CD48, CD53, CD55, CD59, CD5L, CD63, CD63-AS1, CD68, CD70, CD72, CD74, CD79A, CD80, CD81,
CD81-AS1, CD82, CD83, CD83P1, CD84, CD86, CD8A, CD9, CD93, CD96, CD99, CD99L2, CD99P1, CDA, CDADC1, CDAN1, CDC123, CDC14A, CDC14B, CDC16, CDC20, CDC20-DT, CDC20B, CDC23, CDC25A,
CDC25B, CDC25C, CDC26, CDC27, CDC34, CDC37, CDC37L1, CDC37L1-DT, CDC40, CDC42, CDC42BPA, CDC42BPB, CDC42EP1, CDC42EP2, CDC42EP3, CDC42EP4, CDC42EP5, CDC42P1, CDC42SE1, CDC42SE2, CDC45, CDC50A, CDC5L, CDC6, CDC7,
CDC73, CDCA2, CDCA3, CDCA3P1, CDCA4, CDCA4P1, CDCA5, CDCA7, CDCA7L, CDCA7P2, CDCA8, CDCP1, CDCP2, CDH1, CDH10, CDH11, CDH12, CDH13, CDH13-AS2, CDH16, CDH17, CDH18, CDH19, CDH2, CDH2-AS1,
CDH20, CDH23, CDH24, CDH26, CDH3, CDH4, CDH5, CDH6, CDH7, CDH8, CDH8-AS1, CDHR1, CDHR2, CDHR3, CDHR4, CDIN1, CDIP1, CDIPT, CDIPTOSP, CDK1, CDK10, CDK11A, CDK11B, CDK12, CDK13,
CDK14, CDK15, CDK16, CDK17, CDK18, CDK19, CDK2, CDK20, CDK2AP1, CDK2AP2, CDK3, CDK4, CDK4P1, CDK5, CDK5P1, CDK5R1, CDK5RAP1, CDK5RAP2, CDK5RAP3, CDK6, CDK6-AS1, CDK8, CDK9, CDKAL1, CDKL1,
CDKL3, CDKL4, CDKL5, CDKN1A, CDKN1B, CDKN1C, CDKN2A, CDKN2AIP, CDKN2B, CDKN2B-AS1, CDKN2C, CDKN2D, CDKN3, CDNF, CDO1, CDON, CDPF1, CDR2, CDR2L, CDRT4, CDRT7, CDRT8, CDS1, CDS2, CDSN,
CDT1, CDV3, CDX1, CDYL, CDYL2, CEACAM16-AS1, CEACAM19, CEACAM22P, CEACAM3, CEACAM4, CEACAM6, CEACAMP7, CEBPA, CEBPA-DT, CEBPB, CEBPB-AS1, CEBPD, CEBPE, CEBPG, CEBPZ, CEBPZOS, CECR2, CELA2A, CELA2B, CELA3A,
CELA3B, CELF1, CELF2, CELF3, CELF4, CELF5, CELF6, CELSR1, CELSR2, CELSR3, CEMIP, CEMIP2, CEMP1, CENATAC, CENPB, CENPBD1P, CENPC, CENPE, CENPF, CENPH, CENPI, CENPK, CENPL, CENPM, CENPN,
CENPO, CENPP, CENPQ, CENPS, CENPS-CORT, CENPT, CENPU, CENPV, CENPW, CEP104, CEP112, CEP120, CEP126, CEP128, CEP131, CEP135, CEP15, CEP152, CEP162, CEP164, CEP164P1, CEP170, CEP170B, CEP19, CEP192,
CEP192P1, CEP20, CEP250, CEP290, CEP295, CEP295NL, CEP350, CEP41, CEP43, CEP44, CEP55, CEP57, CEP57L1, CEP63, CEP68, CEP70, CEP76, CEP78, CEP83, CEP83-DT, CEP85, CEP85L, CEP89, CEP95, CEP97,
CEPT1, CERCAM, CERK, CERS1, CERS2, CERS3, CERS5, CERS6, CERT1, CES1, CES2, CES4A, CES5A, CETN2, CETN3, CETN3-AS1, CETP, CFAP100, CFAP107, CFAP119, CFAP144, CFAP144P1, CFAP161, CFAP184, CFAP184-OT1,
CFAP20, CFAP20DC, CFAP210, CFAP221, CFAP251, CFAP276, CFAP298, CFAP298-TCP10L, CFAP299, CFAP300, CFAP36, CFAP410, CFAP418, CFAP418-AS1, CFAP43, CFAP44, CFAP45, CFAP46, CFAP47, CFAP52, CFAP54, CFAP57, CFAP58, CFAP61, CFAP65,
CFAP65-AS1, CFAP68, CFAP69, CFAP69P1, CFAP70, CFAP73, CFAP74, CFAP77, CFAP90, CFAP91, CFAP96, CFAP97, CFAP97D1, CFAP97P1, CFB, CFD, CFDP1, CFH, CFHR3, CFHR4, CFHR5, CFI, CFL1, CFL1P1, CFL1P8,
CFL2, CFLAR, CFLAR-AS1, CFP, CFTR, CFTR-AS1, CFTRP2, CGA, CGAS, CGB1, CGB2, CGB7, CGGBP1, CGN, CGNL1, CGREF1, CGRRF1, CH25H, CHAC1, CHAC2, CHAF1A, CHAF1B, CHAMP1, CHCHD1, CHCHD10,
CHCHD2, CHCHD2P1, CHCHD2P5, CHCHD3, CHCHD4, CHCHD4P5, CHCHD5, CHCHD6, CHCHD7, CHCT1, CHD1, CHD1L, CHD2, CHD3, CHD4, CHD5, CHD6, CHD7, CHD8, CHD9, CHD9NB, CHDH, CHEK1, CHEK2, CHEK2P1,
CHERP, CHFR, CHGA, CHI3L1, CHI3L2, CHIAP1, CHIAP2, CHIC1, CHIC2, CHID1, CHILL1, CHIT1, CHKA, CHKB, CHKB-CPT1B, CHL1, CHL1-AS1, CHLSN, CHM, CHML, CHMP1A, CHMP1B, CHMP1B2P, CHMP2A, CHMP2B,
CHMP3, CHMP3-AS1, CHMP4A, CHMP4B, CHMP4C, CHMP6, CHMP7, CHN1, CHN2, CHODL, CHORDC1, CHP1, CHP1P3, CHPF, CHPT1, CHRAC1, CHRDL2, CHRM1, CHRM3, CHRM3-AS2, CHRNA1, CHRNA10, CHRNA2, CHRNA3, CHRNA4,
CHRNA5, CHRNA6, CHRNA7, CHRNA9, CHRNB1, CHRNB4, CHROMR, CHST1, CHST10, CHST11, CHST12, CHST14, CHST15, CHST6, CHST7, CHSY1, CHSY3, CHTF18, CHTF8, CHTOP, CHUK, CHURC1, CHURC1-FNTB, CIAO1, CIAO2A,
CIAO2AP1, CIAO2B, CIAO3, CIAPIN1, CIART, CIB1, CIB2, CIB3, CIB4, CIBAR1, CIBAR1-DT, CIBAR1P2, CIBAR2, CIC, CIDEB, CIDEC, CIDECP1, CIITA, CILK1, CILP, CIMAP1B, CIMAP1C, CIMIP5, CIMIP6, CINP,
CIP2A, CIPC, CIR1P3, CIRBP, CIRBP-AS1, CIROP, CIROZ, CIRSR, CISD1, CISD2, CISD3, CISH, CISTR, CIT, CITED1, CITED2, CITED4, CIZ1, CKAP2, CKAP2-DT, CKAP5, CKB, CKLF, CKLF-CMTM1, CKMT2,
CKMT2-AS1, CKS1B, CKS2, CLASP1, CLASP2, CLASRP, CLBA1, CLC, CLCA4, CLCA4-AS1, CLCC1, CLCF1, CLCN3, CLCN4, CLCN5, CLCN6, CLCN7, CLCNKA, CLDN1, CLDN11, CLDN12, CLDN14, CLDN14-AS1, CLDN16, CLDN17,
CLDN2, CLDN22, CLDN23, CLDN24, CLDN3, CLDN34, CLDN4, CLDN5, CLDN6, CLDN7, CLDN8, CLDND1, CLDND1-AS1, CLDND2, CLEC10A, CLEC12A, CLEC12B, CLEC14A, CLEC16A, CLEC17A, CLEC1B, CLEC2A, CLEC2B, CLEC2D, CLEC3A,
CLEC3B, CLEC4A, CLEC4C, CLEC4D, CLEC4E, CLEC4G, CLEC4GP1, CLEC4OP, CLEC5A, CLEC6A, CLEC7A, CLEC9A, CLGN, CLHC1, CLIC1, CLIC3, CLIC4, CLIC5, CLINT1, CLIP1, CLIP2, CLIP4, CLK1, CLK2, CLK3,
CLK4, CLMAT3, CLMB, CLMN, CLMP, CLN3, CLN5, CLN6, CLN8, CLN8-AS1, CLNK, CLNS1A, CLNS1AP1, CLOCK, CLP1, CLPB, CLPP, CLPSL1, CLPSL2, CLPTM1, CLPTM1L, CLPTM1LP1, CLPX, CLRN1, CLRN3,
CLSPN, CLSPN-AS1, CLSTN3, CLTA, CLTB, CLTC, CLTCL1, CLU, CLUH, CLUHP3, CLUL1, CLVS1, CLVS2, CLXN, CLYBL, CLYBL-AS1, CMAHP, CMAS, CMBL, CMC1, CMC2, CMC4, CMIP, CMKLR1, CMKLR2,
CMPK1, CMPK2, CMTM2, CMTM3, CMTM4, CMTM7, CMTM8, CMTR1, CMTR2, CMYA5, CNBD1, CNBD2, CNBP, CNDP2, CNEP1R1, CNGA1, CNGA3, CNGA4, CNGB1, CNIH1, CNIH2, CNIH3, CNIH4, CNKSR1, CNKSR3,
CNN1, CNN2, CNN2P6, CNN3, CNNM1, CNNM2, CNNM3, CNNM4, CNOT1, CNOT10, CNOT11, CNOT12, CNOT2, CNOT3, CNOT4, CNOT6, CNOT6L, CNOT7, CNOT8, CNOT9, CNP, CNPPD1, CNPY2, CNPY4, CNR1,
CNR2, CNRIP1, CNST, CNTD1, CNTLN, CNTN1, CNTN2, CNTN3, CNTN4, CNTN4-AS2, CNTN5, CNTN6, CNTNAP2, CNTNAP2-AS1, CNTNAP3, CNTNAP4, CNTNAP5, CNTRL, CNTROB, COA1, COA3, COA4, COA5, COA6, COA6-AS1,
COA7, COA8, COASY, COBL, COBLL1, COCH, COCH-AS1, COG1, COG2, COG3, COG4, COG5, COG6, COG7, COG8, COIL, COL10A1, COL11A1, COL11A2P1, COL12A1, COL13A1, COL14A1, COL15A1, COL16A1, COL17A1,
COL18A1, COL18A1-AS2, COL19A1, COL1A1, COL1A2, COL20A1, COL21A1, COL22A1, COL23A1, COL24A1, COL25A1, COL27A1, COL28A1, COL3A1, COL4A1, COL4A2, COL4A3, COL4A4, COL5A1, COL5A3, COL6A1, COL6A3, COL6A4P1, COL6A5, COL6A6,
COL7A1, COL8A1, COL9A1, COL9A2, COL9A3, COLCA1, COLEC10, COLEC11, COLGALT1, COLGALT2, COLQ, COMMD1, COMMD10, COMMD2, COMMD3, COMMD3-BMI1, COMMD4, COMMD5, COMMD5P1, COMMD6, COMMD6P1, COMMD7, COMMD8, COMMD9, COMP,
COMT, COMTD1, COP1, COPA, COPB1, COPB2, COPB2-DT, COPE, COPG1, COPG2, COPS2, COPS3, COPS4, COPS5, COPS6, COPS7A, COPS7B, COPS8, COPS8-DT, COPS9, COPZ1, COPZ2, COQ10A, COQ10B, COQ2,
COQ3, COQ4, COQ5, COQ6, COQ7, COQ7-DT, COQ8A, COQ8B, COQ9, CORIN, CORIN-AS1, CORO1A, CORO1B, CORO1C, CORO2A, CORO2B, CORO6, CORO7, CORO7-PAM16, COSMOC, COTL1, COX10, COX10-DT, COX11, COX14,
COX15, COX16, COX16P1, COX17, COX18, COX19, COX20, COX4I1, COX5A, COX5B, COX5BP2, COX6A1, COX6A1P7, COX6A2, COX6B1, COX6B2, COX6C, COX6CP13, COX6CP14, COX6CP18, COX6CP5, COX6CP7, COX6CP8, COX7A1, COX7A2,
COX7A2L, COX7B, COX7BP4, COX7C, COX7CP3, COX8A, COXFA4, COXFA4L2, COXFA4L3, COXFA4P4, CP, CPA1, CPA4, CPA6, CPAMD8, CPAP, CPB1, CPB2, CPB2-AS1, CPD, CPE, CPEB1, CPEB2, CPEB2-DT, CPEB3,
CPEB4, CPED1, CPLANE1, CPLANE2, CPLX2, CPLX4, CPM, CPN2, CPNE1, CPNE2, CPNE3, CPNE4, CPNE6, CPNE7, CPNE8, CPNE9, CPOX, CPPED1, CPQ, CPS1, CPS1-IT1, CPSF1, CPSF2, CPSF3, CPSF4,
CPSF4L, CPSF6, CPSF7, CPT1A, CPT1B, CPT1C, CPT2, CPTP, CPVL, CPXCR1, CPXM1, CPXM2, CR1, CR1L, CR2, CR936218.2, CRABP2, CRACD, CRACDL, CRACR2A, CRACR2B, CRADD, CRAMP1, CRAT, CRAT37,
CRB1, CRB3, CRBN, CRCP, CREB1, CREB3, CREB3L1, CREB3L2, CREB3L4, CREB5, CREBBP, CREBL2, CREBRF, CREBZF, CREG1, CREG2, CRELD1, CRELD2, CREM, CRHBP, CRHR1, CRIM1, CRIM1-DT, CRIP1P1, CRIP2,
CRIPT, CRIPTO, CRIPTO3, CRISP1, CRISP2, CRISP3, CRISPLD1, CRISPLD2, CRK, CRKL, CRLF1, CRLF2, CRLF3, CRLS1, CRMP1, CRNKL1, CROCC, CROCCP2, CROCCP3, CROT, CRP, CRPPA, CRPPA-AS1, CRTAC1, CRTAM,
CRTAP, CRTC1, CRTC2, CRTC3, CRY1, CRY2, CRYAB, CRYBA2, CRYBB2, CRYBB2P1, CRYBG1, CRYBG1-AS1, CRYBG2, CRYBG3, CRYGB, CRYGC, CRYGEP, CRYGN, CRYGS, CRYL1, CRYM, CRYZ, CRYZL1, CRYZL2P, CRYZL2P-SEC16B,
CS, CSAD, CSAG1, CSAG2, CSAG4, CSDE1, CSE1L, CSE1L-DT, CSF1, CSF1R, CSF2RA, CSF2RB, CSF3, CSF3R, CSGALNACT1, CSGALNACT1-AS1, CSGALNACT2-DT, CSHL1, CSK, CSKMT, CSMD1, CSMD2, CSMD2-AS1, CSMD3, CSN1S1,
CSN1S2AP, CSNK1A1, CSNK1D, CSNK1E, CSNK1G1, CSNK1G2, CSNK1G3, CSNK2A1, CSNK2A2, CSNK2A2IP, CSNK2B, CSPG4BP, CSPG5, CSPP1, CSRNP1, CSRNP2, CSRNP3, CSRP1, CSRP1-AS1, CSRP3, CST13P, CST3, CST7, CST8, CSTA,
CSTB, CSTBP1, CSTF1, CSTF2, CSTF2T, CSTF3, CSTF3-DT, CSTL1, CSTP1, CSTPP1, CT47C1, CT62, CT69, CT70, CT75, CT83, CTAGE1, CTAGE14P, CTB-1I21.1, CTBP1, CTBP1-DT, CTBP2, CTBP2P4, CTBS, CTC1,
CTCF, CTDNEP1, CTDP1, CTDP1-DT, CTDSP1, CTDSP2, CTDSPL, CTDSPL2, CTH, CTHRC1, CTHRC1P1, CTIF, CTLA4, CTNNA1, CTNNA1-AS1, CTNNA2, CTNNA3, CTNNAL1, CTNNB1, CTNNBIP1, CTNNBL1, CTNNBL1P1, CTNND1, CTNND2, CTNS,
CTPS1, CTPS2, CTR9, CTRB1, CTRB2, CTRC, CTRL, CTSA, CTSB, CTSC, CTSD, CTSE, CTSG, CTSH, CTSK, CTSL, CTSL3P, CTSO, CTSS, CTSZ, CTTN, CTTNBP2, CTTNBP2NL, CTU1, CTU2,
CTXN3, CTXND1, CTXND2, CUBN, CUEDC1, CUEDC2, CUL1, CUL2, CUL3, CUL4A, CUL4B, CUL5, CUL7, CUL9, CUPIN1P, CUTA, CUTALP, CUTC, CUX1, CUX2, CUZD1, CWC15, CWC22, CWC25, CWC27,
CWF19L1, CWF19L2, CWH43, CX3CR1, CXADR, CXCL1, CXCL10, CXCL11, CXCL12, CXCL14, CXCL16, CXCL17, CXCL2, CXCL3, CXCL5, CXCL6, CXCL8, CXCR2, CXCR3, CXCR4, CXCR5, CXCR6, CXorf38, CXorf58, CXorf66,
CXXC1, CXXC1P1, CXXC4, CXXC4-AS1, CXXC5, CYB561, CYB561A3, CYB561D1, CYB561D2, CYB5A, CYB5B, CYB5D1, CYB5D2, CYB5R1, CYB5R2, CYB5R3, CYB5R4, CYB5R5, CYBA, CYBB, CYBC1, CYBRD1, CYC1, CYCS, CYCSP23,
CYCSP3, CYCSP5, CYCSP52, CYCSP56, CYCTP, CYFIP1, CYFIP2, CYGB, CYLC2, CYLD, CYLD-AS1, CYLD-AS2, CYMP-AS1, CYP11A1, CYP17A1, CYP17A1-AS1, CYP19A1, CYP1A1, CYP1B1, CYP1B1-AS1, CYP1D1P, CYP20A1, CYP24A1, CYP26A1, CYP26B1,
CYP27A1, CYP27B1, CYP27C1, CYP2A7, CYP2AC1P, CYP2B6, CYP2B7P, CYP2C18, CYP2C23P, CYP2C58P, CYP2C60P, CYP2C61P, CYP2C8, CYP2E1, CYP2F1, CYP2G1P, CYP2R1, CYP2S1, CYP2U1, CYP2U1-AS1, CYP2W1, CYP39A1, CYP3A43, CYP3A7, CYP46A1,
CYP4A11, CYP4A44P, CYP4B1, CYP4F12, CYP4F3, CYP4F36P, CYP4F8, CYP4V2, CYP4Z1, CYP51A1, CYP51A1-AS1, CYP7A1, CYP7B1, CYP8B1, CYREN, CYRIA, CYRIB, CYS1, CYSLTR2, CYSTM1, CYTH1, CYTH2, CYTH3, CYTH4, CYTIP,
CYTOR, CYYR1-AS1, CZIB, CZIB-DT, D21S2088E, D2HGDH, DAAM1, DAAM2, DAAM2-AS1, DAB1, DAB1-AS1, DAB2, DAB2IP, DACH1, DACH2, DACT1, DACT2, DACT3, DACT3-AS1, DAD1, DAG1, DAGLA, DAGLB, DALRD3, DANCR,
DAND5, DAO, DAP, DAP-DT, DAP3, DAPK1, DAPK2, DAPK3, DAPP1, DARS1, DARS1-AS1, DARS2, DAW1, DAXX, DAZAP1, DAZAP2, DBF4, DBF4B, DBH-AS1, DBI, DBIL5P, DBN1, DBNDD1, DBNDD2, DBNL,
DBP, DBR1, DBT, DCAF1, DCAF10, DCAF11, DCAF12, DCAF12L2, DCAF13, DCAF15, DCAF16, DCAF17, DCAF4, DCAF4L2, DCAF5, DCAF6, DCAF7, DCAF8, DCAF8-DT, DCAKD, DCBLD1, DCBLD2, DCC, DCDC1, DCDC2,
DCDC2C, DCHS2, DCK, DCLK1, DCLK2, DCLRE1A, DCLRE1B, DCLRE1C, DCN, DCP1A, DCP1B, DCP2, DCPH1, DCPS, DCST2, DCSTAMP, DCT, DCTD, DCTN1, DCTN1-AS1, DCTN2, DCTN3, DCTN4, DCTN5, DCTN6,
DCTN6-DT, DCTPP1, DCUN1D1, DCUN1D2, DCUN1D3, DCUN1D4, DCUN1D5, DCXR, DCXR-DT, DDA1, DDAH1, DDAH2, DDB1, DDB2, DDC, DDERMMAL, DDHD1, DDHD2, DDI1, DDI2, DDIAS, DDIT3, DDIT4, DDIT4-AS1, DDIT4L,
DDN, DDO, DDOST, DDR1, DDR2, DDRGK1, DDTP1, DDX1, DDX10, DDX10P1, DDX11, DDX11-AS1, DDX11L10, DDX11L2, DDX11L5, DDX12B, DDX17, DDX18, DDX18P1, DDX19A, DDX19A-DT, DDX19B, DDX20, DDX21, DDX23,
DDX24, DDX25, DDX27, DDX28, DDX31, DDX39A, DDX39B, DDX39B-AS1, DDX39BP2, DDX3P2, DDX3X, DDX3Y, DDX4, DDX41, DDX42, DDX43, DDX43P2, DDX43P3, DDX46, DDX47, DDX49, DDX5, DDX50, DDX51, DDX52,
DDX53, DDX54, DDX55, DDX55P1, DDX56, DDX59, DDX59-AS1, DDX6, DDX60, DDX60L, DEAF1, DECR1, DECR2, DEDD, DEDD2, DEF6, DEF8, DEFA4, DEFA9P, DEFB1, DEFB108B, DEFB110, DEFB113, DEFB122, DEFB124,
DEFB125, DEFB127, DEFB130C, DEFB130D, DEFB131A, DEFB134, DEGS1, DEGS2, DEK, DELE1, DELEC1, DEMA1, DENND10, DENND11, DENND1A, DENND1B, DENND1C, DENND2A, DENND2B, DENND2C, DENND2D, DENND3, DENND3-AS1, DENND4A, DENND4B,
DENND4C, DENND5A, DENND5B, DENND5B-AS1, DENND6A, DENND6A-DT, DENND6B, DENR, DEPDC1, DEPDC1-AS1, DEPDC1-AS2, DEPDC1B, DEPDC4, DEPDC5, DEPDC7, DEPP1, DEPTOR, DERA, DERL1, DERL2, DERL3, DES, DESI1, DESI2, DET1,
DEXI, DFFA, DFFB, DGAT1, DGAT2, DGAT2-DT, DGAT2L7P, DGCR10, DGCR6L, DGCR8, DGKA, DGKB, DGKD, DGKE, DGKG, DGKH, DGKI, DGKQ, DGKZ, DGLUCY, DGUOK, DGUOK-AS1, DHCR24, DHCR7, DHCR7-DT,
DHDDS, DHDH, DHFR, DHFR2, DHODH, DHPS, DHRS1, DHRS11, DHRS12, DHRS13, DHRS2, DHRS3, DHRS4, DHRS4-AS1, DHRS4L1, DHRS4L2, DHRS7, DHRS7B, DHRS7C, DHRS9, DHTKD1, DHX15, DHX16, DHX29, DHX30,
DHX32, DHX33, DHX34, DHX35, DHX36, DHX37, DHX38, DHX40, DHX57, DHX58, DHX8, DHX9, DIABLO, DIAPH1, DIAPH1-AS1, DIAPH2, DIAPH2-AS1, DIAPH3, DIAPH3-AS1, DICER1, DICER1-AS1, DIDO1, DIMT1, DIMT1P1, DIO1,
DIO2, DIO2-AS1, DIO3OS, DIP2A, DIP2B, DIP2C, DIP2C-AS1, DIPK1A, DIPK1B, DIPK2A, DIRAS1, DIRAS2, DIRC3, DIS3, DIS3L, DIS3L-AS1, DIS3L2, DISC1, DISC1-IT1, DISP1, DISP2, DISP3, DIXDC1, DKC1, DKFZP434A062,
DKK1, DKK2, DKK2-AS2, DKK3, DKK4, DKKL1, DLAT, DLC1, DLD, DLEC1, DLEC1P1, DLEU1-AS1, DLEU2, DLEU7-AS1, DLG1, DLG1-AS1, DLG2, DLG3-AS1, DLG4, DLG5, DLGAP1, DLGAP1-AS3, DLGAP1-AS5, DLGAP1-AS6, DLGAP2,
DLGAP3, DLGAP4, DLGAP4-AS1, DLGAP5, DLL1, DLL3, DLL4, DLST, DLX1, DLX2, DLX2-DT, DLX3, DLX4, DLX5, DLX6, DMAC1, DMAC2, DMAC2L, DMAP1, DMBT1, DMBT1L1, DMBX1, DMC1, DMD, DMGDH,
DMKN, DMP1-AS1, DMPK, DMRT3, DMRTA2, DMRTB1, DMTF1, DMTF1-AS1, DMTN, DMWD, DMXL1, DMXL2, DNA2, DNAAF1, DNAAF10, DNAAF11, DNAAF19, DNAAF2, DNAAF3, DNAAF4, DNAAF4-CCPG1, DNAAF5, DNAAF6, DNAAF8, DNAAF9,
DNAH10, DNAH11, DNAH12, DNAH14, DNAH17, DNAH2, DNAH3, DNAH5, DNAH5-AS1, DNAH6, DNAH7, DNAH8, DNAH9, DNAI1, DNAI3, DNAI4, DNAI7, DNAJA1, DNAJA1P2, DNAJA2, DNAJA2-DT, DNAJA3, DNAJA4, DNAJA4-DT, DNAJB1,
DNAJB11, DNAJB12, DNAJB13, DNAJB14, DNAJB2, DNAJB3, DNAJB4, DNAJB5, DNAJB5-DT, DNAJB5P1, DNAJB6, DNAJB7, DNAJB9, DNAJC1, DNAJC10, DNAJC11, DNAJC12, DNAJC13, DNAJC14, DNAJC15, DNAJC16, DNAJC17, DNAJC18, DNAJC19, DNAJC19P2,
DNAJC2, DNAJC21, DNAJC22, DNAJC24, DNAJC25, DNAJC25-GNG10, DNAJC27, DNAJC27-AS1, DNAJC28, DNAJC3, DNAJC3-DT, DNAJC30, DNAJC4, DNAJC5, DNAJC5B, DNAJC6, DNAJC7, DNAJC8, DNAJC9, DNAJC9-AS1, DNAL1, DNAL4, DNASE1, DNASE1L1, DNASE1L3,
DNASE2, DNASE2B, DNER, DNHD1, DNLZ, DNM1, DNM1L, DNM1P17, DNM2, DNM3, DNMBP, DNMBP-AS1, DNMT1, DNMT3A, DNMT3B, DNPEP, DNPEP-AS1, DNPH1, DNTTIP1, DNTTIP2, DOC2A, DOC2B, DOCK1, DOCK10, DOCK11,
DOCK2, DOCK4, DOCK4-AS1, DOCK5, DOCK6, DOCK7, DOCK7-DT, DOCK8, DOCK8-AS1, DOCK9, DOHH, DOK1, DOK2, DOK3, DOK4, DOK6, DOK7, DOLK, DONSON, DOP1A, DOP1B, DORIP1, DOT1L, DPAGT1, DPCD,
DPEP1, DPEP2, DPF1, DPF2, DPF3, DPH1, DPH2, DPH3, DPH3P2, DPH5, DPH5-DT, DPH6, DPH6-DT, DPH7, DPM1, DPM2, DPM3, DPP10, DPP3, DPP4, DPP7, DPP8, DPP9, DPPA2, DPPA3,
DPPA3P10, DPPA3P12, DPPA3P8, DPPA4, DPPA5P2, DPRXP2, DPT, DPY19L1, DPY19L2, DPY19L2P2, DPY19L2P3, DPY19L3, DPY19L3-DT, DPY19L4, DPY19L4P2, DPY30, DPYD, DPYD-AS1, DPYS, DPYSL2, DPYSL3, DPYSL5, DQX1, DR1, DRAM1,
DRAM2, DRAP1, DRC1, DRC10, DRC11, DRC12, DRC2, DRC3, DRC4, DRC7, DRC8, DRC9, DRD1, DRD3, DRG1, DRG2, DROSHA, DSC2, DSCAM, DSCAM-AS1, DSCAML1, DSCC1, DSCR4, DSCR8, DSCR9,
DSE, DSEL-AS1, DSG1-AS1, DSG2, DSG3, DSN1, DST, DSTN, DSTYK, DTD1, DTD2, DTHD1, DTL, DTNA, DTNA-AS1, DTNB, DTNBP1, DTWD1, DTWD2, DTX2, DTX3, DTX3L, DTX4, DTYMK, DUBR,
DUOX1, DUS1L, DUS2, DUS3L, DUS4L, DUSP1, DUSP10, DUSP11, DUSP12, DUSP14, DUSP15, DUSP16, DUSP18, DUSP19, DUSP2, DUSP22, DUSP23, DUSP26, DUSP28, DUSP3, DUSP4, DUSP5, DUSP6, DUSP7, DUSP8,
DUSP9, DUT, DUT-AS1, DUTP3, DUTP4, DUTP6, DUTP7, DUX4, DUX4L16, DUX4L18, DUX4L33, DUX4L45, DUXA, DUXAP1, DUXAP11, DVL2, DXO, DYDC1, DYDC2, DYM, DYNAP, DYNAPP2, DYNC1H1, DYNC1I1, DYNC1I2,
DYNC1LI1, DYNC1LI2, DYNC1LI2-DT, DYNC2H1, DYNC2I1, DYNC2I2, DYNC2LI1, DYNLL1, DYNLL1P6, DYNLL2-DT, DYNLRB1, DYNLRB2, DYNLT1, DYNLT2, DYNLT2B, DYNLT3, DYNLT4, DYNLT5, DYRK1A, DYRK1B, DYRK2, DYRK3, DYRK3-AS1, DYRK4, DYSF,
DZANK1, DZIP1, DZIP1L, DZIP3, E2F2, E2F3, E2F4, E2F5, E2F6, E2F7, E2F8, E4F1, EAF1, EAF2, EAPP, EARS2, EBAG9, EBF1, EBF2, EBF3, EBF4, EBI3, EBLN1, EBLN2, EBLN3P,
EBNA1BP2, EBP, EBPL, ECD, ECE1, ECE2, ECH1, ECHDC1, ECHDC2, ECHDC3, ECHS1, ECI1, ECI2, ECI2-DT, ECM1, ECM1P1, ECM1P2, ECM2, ECPAS, ECRG4, ECSIT, ECT2, EDA, EDA2R, EDAR,
EDARADD, EDC3, EDC4, EDDM3A, EDEM1, EDEM2, EDEM3, EDF1, EDIL3, EDN1, EDN2, EDN3, EDNRA, EDNRB, EDRF1, EDRF1-DT, EEA1, EED, EEDP1, EEF1A1, EEF1A1P19, EEF1A1P20, EEF1A1P21, EEF1A1P23, EEF1A1P24,
EEF1A1P25, EEF1A1P3, EEF1A1P34, EEF1A1P35, EEF1A1P36, EEF1A1P39, EEF1A1P4, EEF1A1P44, EEF1A1P45, EEF1A1P47, EEF1A1P8, EEF1AKMT1, EEF1AKMT2, EEF1AKMT3, EEF1B2, EEF1B2P2, EEF1B2P5, EEF1B2P6, EEF1B2P8, EEF1D, EEF1DP2, EEF1DP4, EEF1DP5, EEF1DP7, EEF1DP8,
EEF1E1, EEF1G, EEF1GP7, EEF2, EEF2K, EEF2KMT, EEFSEC, EEIG1, EEIG2, EEPD1, EFCAB10, EFCAB10-AS1, EFCAB11, EFCAB12, EFCAB13, EFCAB14, EFCAB3, EFCAB5, EFCAB6, EFCAB6-DT, EFCAB7, EFCAB8, EFEMP2, EFHB, EFHC1,
EFHC2, EFHD1, EFHD2, EFL1, EFNA1, EFNA3, EFNA4, EFNA4-EFNA3, EFNA5, EFNB1, EFNB2, EFR3A, EFR3B, EFTUD2, EGF, EGFLAM, EGFLAM-AS4, EGFLAM-AS5, EGFR, EGILA, EGLN1, EGLN2, EGLN3, EGOT, EGR1,
EGR2, EGR4, EHBP1, EHBP1L1, EHD1, EHD2, EHD3, EHD4, EHF, EHHADH, EHHADH-AS1, EHMT1, EHMT2, EI24, EI24P1, EI24P6, EID1, EID2, EID2B, EID3, EIF1, EIF1AD, EIF1AX, EIF1AXP2, EIF1AY,
EIF1B, EIF1P4, EIF2A, EIF2AK1, EIF2AK1P1, EIF2AK2, EIF2AK3, EIF2AK3-DT, EIF2AK4, EIF2AP4, EIF2B1, EIF2B2, EIF2B3, EIF2B4, EIF2B5, EIF2D, EIF2S1, EIF2S2, EIF2S3, EIF3A, EIF3B, EIF3C, EIF3D, EIF3E, EIF3EP1,
EIF3EP3, EIF3EP4, EIF3F, EIF3G, EIF3H, EIF3I, EIF3IP1, EIF3J, EIF3J-DT, EIF3K, EIF3KP3, EIF3L, EIF3M, EIF4A1, EIF4A1P7, EIF4A2, EIF4A2P3, EIF4A2P4, EIF4A3, EIF4B, EIF4BP3, EIF4BP5, EIF4E, EIF4E1B, EIF4E2,
EIF4E3, EIF4EBP1, EIF4EBP2, EIF4EBP3, EIF4ENIF1, EIF4G1, EIF4G2, EIF4G3, EIF4H, EIF5, EIF5A, EIF5A2, EIF5B, EIF6, EIPR1, ELAC1, ELAC2, ELANE, ELAPOR1, ELAPOR2, ELAVL1, ELAVL4, ELAVL4-AS1, ELF1, ELF2,
ELF3, ELF4, ELFN1-AS1, ELFN2, ELK1, ELK2AP, ELK3, ELK4, ELL, ELL2, ELL2P3, ELL3, ELMO1, ELMO1-AS1, ELMO2, ELMO3, ELMOD1, ELMOD2, ELMOD3, ELN, ELN-AS1, ELOA, ELOA-AS1, ELOAP1, ELOB,
ELOBP2, ELOC, ELOCP18, ELOCP23, ELOF1, ELOVL1, ELOVL2, ELOVL2-AS1, ELOVL4, ELOVL5, ELOVL6, ELOVL7, ELP1, ELP2, ELP3, ELP4, ELP5, ELP6, ELSPBP1, EMB, EMC1, EMC1-AS1, EMC10, EMC2, EMC3,
EMC4, EMC6, EMC7, EMC8, EMC9, EMD, EME1, EME2, EMG1, EMG1-1, EMILIN2, EML1, EML2, EML2-AS1, EML3, EML4, EML5, EML6, EMP1, EMP2, EMP3, EMSY, EMSY-DT, EMX1, EMX2,
EMX2OS, EN1, ENAH, ENAM, ENC1, ENDOD1, ENDOG, ENDOU, ENDOV, ENG, ENGASE, ENKD1, ENKUR, ENO1, ENO1-AS1, ENO1P3, ENO2, ENO3, ENOSF1, ENOX2, ENPEP, ENPP1, ENPP2, ENPP3, ENPP4,
ENPP5, ENPP6, ENPP7P3, ENPP7P8, ENSA, ENSAP1, ENSG00000004866, ENSG00000063587, ENSG00000064489, ENSG00000069712, ENSG00000100101, ENSG00000103200, ENSG00000103472, ENSG00000105694, ENSG00000105793, ENSG00000105889, ENSG00000106540, ENSG00000108516, ENSG00000111671, ENSG00000111780, ENSG00000111850, ENSG00000112541, ENSG00000114374, ENSG00000115239, ENSG00000116957,
ENSG00000118990, ENSG00000119812, ENSG00000120341, ENSG00000120709, ENSG00000122043, ENSG00000124224, ENSG00000124593, ENSG00000125514, ENSG00000125899, ENSG00000126861, ENSG00000130703, ENSG00000131982, ENSG00000132204, ENSG00000132832, ENSG00000133961, ENSG00000136315, ENSG00000137843, ENSG00000139323, ENSG00000139656, ENSG00000140650, ENSG00000141858, ENSG00000141979, ENSG00000142539, ENSG00000144455, ENSG00000144785,
ENSG00000145075, ENSG00000145391, ENSG00000145979, ENSG00000146147, ENSG00000146521, ENSG00000148362, ENSG00000149557, ENSG00000150526, ENSG00000151067, ENSG00000151327, ENSG00000151611, ENSG00000152926, ENSG00000154874, ENSG00000156273, ENSG00000158169, ENSG00000158747, ENSG00000159216, ENSG00000159239, ENSG00000159712, ENSG00000162840, ENSG00000163156, ENSG00000163602, ENSG00000164053, ENSG00000164393, ENSG00000164616,
ENSG00000165121, ENSG00000166272, ENSG00000166530, ENSG00000166848, ENSG00000166984, ENSG00000167774, ENSG00000167807, ENSG00000168122, ENSG00000168129, ENSG00000168852, ENSG00000169075, ENSG00000169084, ENSG00000169093, ENSG00000169253, ENSG00000170089, ENSG00000170409, ENSG00000170647, ENSG00000170919, ENSG00000171483, ENSG00000171570, ENSG00000172014, ENSG00000172148, ENSG00000172974, ENSG00000173810, ENSG00000174325,
ENSG00000174408, ENSG00000174680, ENSG00000174840, ENSG00000174912, ENSG00000174977, ENSG00000175170, ENSG00000175730, ENSG00000175741, ENSG00000175841, ENSG00000176043, ENSG00000176124, ENSG00000176183, ENSG00000176222, ENSG00000176243, ENSG00000176510, ENSG00000176659, ENSG00000176700, ENSG00000176752, ENSG00000176857, ENSG00000176882, ENSG00000176933, ENSG00000176970, ENSG00000177337, ENSG00000177418, ENSG00000177738,
ENSG00000177803, ENSG00000177822, ENSG00000178457, ENSG00000178458, ENSG00000178503, ENSG00000178636, ENSG00000178734, ENSG00000178882, ENSG00000179038, ENSG00000179082, ENSG00000179101, ENSG00000179141, ENSG00000179277, ENSG00000179342, ENSG00000179362, ENSG00000179899, ENSG00000179997, ENSG00000180071, ENSG00000180172, ENSG00000180189, ENSG00000180385, ENSG00000180610, ENSG00000180663, ENSG00000181097, ENSG00000181135
